GO term: insulin receptor signaling pathway
Species: Rattus norvegicus
Database: Gene Ontology annotations
Description: The series of molecular signals generated as a consequence of the insulin receptor binding to insulin.
Identifier: GO:0008286
Synonyms: insulin receptor signalling pathway
Parent terms: is a cell surface receptor protein tyrosine kinase signaling pathway; part of cellular response to insulin stimulus
Aspect: biological process
Evidence codes: IBA biological aspect of ancestor; IDA direct assay; IEA electronic annotation; IEP expression pattern; IMP mutant phenotype; ISO sequence orthology; ISS sequence or structural similarity; NAS non-traceable author statement

Genes annotated directly (33):
- Cav2 (caveolin 2): involved in, IDA PMID:20455999; IBA; ISO
- Sorbs1 (sorbin and SH3 domain containing 1): involved in, ISS; ISO
- Pik3r1 (phosphoinositide-3-kinase regulatory subunit 1): involved in, IMP PMID:15161606; ISS; IBA; IEA; 1 more
- Shc1 (SHC adaptor protein 1): involved in, IDA PMID:17925406; IMP PMID:7513704; IBA; ISO
- Insr (insulin receptor): acts upstream of or within, ISO | involved in, IMP PMID:12850498; IDA PMID:12891559; IEP PMID:15520221; IMP (occurs in cerebral cortex neuron; occurs in hippocampal neuron) PMID:19406747; 4 more
- Foxo1 (forkhead box O1): acts upstream of or within, ISO | involved in, IBA; IEA; ISO
- Insrr (insulin receptor-related receptor): involved in, IBA
- Bcar1 (BCAR1 scaffold protein, Cas family member): involved in, IDA PMID:9627109
- Irs3 (insulin receptor substrate 3): involved in, IEA; IBA
- Gpld1 (glycosylphosphatidylinositol specific phospholipase D1): involved in, ISS; IBA; ISO
- Pde3b (phosphodiesterase 3B): involved in, ISS; ISO
- Grb14 (growth factor receptor bound protein 14): involved in, IDA PMID:9748281; IBA; IEA
- Wdr6 (WD repeat domain 6): involved in, NAS PMID:17720279
- Irs2 (insulin receptor substrate 2): acts upstream of or within, ISO | involved in, IMP PMID:12891559; IEA; IBA; ISO
- Bcar3 (BCAR3 adaptor protein, NSP family member): involved in, ISS; IBA; IEA; ISO
- Akt2 (AKT serine/threonine kinase 2): acts upstream of or within, ISO | involved in, IBA; ISO
- Socs7 (suppressor of cytokine signaling 7): acts upstream of or within, ISO | involved in, IBA
- Nr1h3 (nuclear receptor subfamily 1, group H, member 3): involved in, IEP PMID:11781314
- Irs1 (insulin receptor substrate 1): acts upstream of or within, ISO | involved in, IDA PMID:17925406; IEA; IBA; ISO
- Ptpn2 (protein tyrosine phosphatase, non-receptor type 2): acts upstream of or within, ISO | involved in, ISS
- Slc39a14 (solute carrier family 39 member 14): acts upstream of, ISO
- Akt3 (AKT serine/threonine kinase 3): involved in, IBA
- Mup4l1 (major urinary protein 4 like 1): involved in, IEA
- Map2k1 (mitogen activated protein kinase kinase 1): acts upstream of or within, IMP PMID:17264162
- Grb10 (growth factor receptor bound protein 10): involved in, IDA PMID:11223174; IBA; IEA
- Igf1r (insulin-like growth factor 1 receptor): involved in, IMP (occurs in cerebral cortex neuron) PMID:19406747; IBA
- Ins2 (insulin 2): acts upstream of or within, ISO | involved in, ISO
- Akt1 (AKT serine/threonine kinase 1): involved in, IMP PMID:10454575; IDA (occurs in myotube) PMID:8524413; IMP PMID:9632753; ISS; 2 more
- Pik3r3 (phosphoinositide-3-kinase regulatory subunit 3): acts upstream of or within, ISO | involved in, IBA
- Irs4 (insulin receptor substrate 4): involved in, NAS PMID:17720279; IEA
- Fer (FER tyrosine kinase): involved in, ISS; IEA; ISO
- Igfbp1 (insulin-like growth factor binding protein 1): involved in, IEP PMID:11784721
- Pdk2 (pyruvate dehydrogenase kinase 2): involved in, ISS; ISO

Genes annotated directly: involved in, IEA; ISO (9):
C2cd5, Rarres2, Mtcl2, Pik3ca, Sos2, Foxo4, Sos1, Dnai1, Ins1

Genes annotated directly: acts upstream of or within, ISO (18):
Blvra, Col6a1, Csrp3, Eif4ebp1, Eif4ebp2, Hmga1, Obp2a, Phip, Ptpn1, Ptpra, Rpe65, Sh2b2, Sik2, Slc2a8, Smarcc1, Srebf1, Stxbp4, Zfp106

Genes annotated directly: involved in, IBA; ISO (6):
- Appl1 (adaptor protein, phosphotyrosine interacting with PH domain and leucine zipper 1)
- Gsk3a (glycogen synthase kinase 3 alpha)
- Gsk3b (glycogen synthase kinase 3 beta)
- Pdk4 (pyruvate dehydrogenase kinase 4)
- Pdpk1 (3-phosphoinositide dependent protein kinase-1)
- Pik3r2 (phosphoinositide-3-kinase regulatory subunit 2)

Genes annotated directly: involved in, ISO (11):
- Apc (APC regulator of WNT signaling pathway)
- Foxc2 (forkhead box C2)
- Grb2 (growth factor receptor bound protein 2)
- Hras (HRas proto-oncogene, GTPase)
- Igf1 (insulin-like growth factor 1)
- Igf2 (insulin-like growth factor 2)
- Mapk1 (mitogen activated protein kinase 1)
- Mapk3 (mitogen activated protein kinase 3)
- Ndel1 (nudE neurodevelopment protein 1-like 1)
- Raf1 (Raf-1 proto-oncogene, serine/threonine kinase)
- Rhoq (ras homolog family member Q)

Shown not to apply (2):
- Nampt (nicotinamide phosphoribosyltransferase): involved in, ISO
- Grb7 (growth factor receptor bound protein 7): involved in, IBA
